normal mitochondrion inheritance during meiotic cell cycle
Schizosaccharomyces pombe, PomBase single-locus phenotype annotations

A cellular process phenotype in which mitochondrion inheritance is normal (i.e. indistinguishable from wild type) during the meiotic cell cycle. Mitochondrion inheritance is a cellular process that results in the distribution of mitochondria into daughter cells after mitosis or meiosis, mediated by interactions between mitochondria and the cytoskeleton.

Identifier: FYPO:0007276
Synonyms: normal mitochondrial inheritance during meiotic cell cycle
Parent terms: is a localization phenotype; is a normal cellular process during meiotic cell cycle

Genes whose perturbation gives this phenotype (2):
- mmb1 (mitochondrial microtubule binder Mmb1): mmb1delta (deletion, microscopy) PMID:31582398
- dhc1 (dynein heavy chain, minus-end directed microtubule motor Dhc1): dhc1delta (deletion, microscopy) PMID:31582398
